GO term: negative regulation of gene expression
Species: Xenopus laevis
Database: Gene Ontology annotations
Description: Any process that decreases the frequency, rate or extent of gene expression. Gene expression is the process in which a gene's coding sequence is converted into a mature gene product (protein or RNA).
Identifier: GO:0010629
Parent terms: is a regulation of gene expression; is a negative regulation of macromolecule biosynthetic process
Regulates: negatively regulates gene expression
Child terms with annotated genes: negative regulation of cytokine production (16); mRNA catabolic process (58); transposable element silencing (4); post-transcriptional gene silencing (10); negative regulation of translation (46); regulatory ncRNA-mediated gene silencing (32); negative regulation of RNA splicing (3); negative regulation of gene expression, epigenetic (27); mRNA destabilization (40); negative regulation of protein maturation (1); negative regulation of miRNA processing (1); negative regulation of rRNA processing (1)
Aspect: biological process
Evidence codes: IEA electronic annotation; ISS sequence or structural similarity

Genes annotated directly: acts upstream of or within, IEA (18):
lin28b.S, hnrnpk.S, ptbp1.L, smad2.L, lin28b.L, rida.L, otud5.L, lin28a.L, pparg.L, ptbp1.S, mecp2.S, lin28a.S, rida.S, otud5.S, hnrnpk.L, hbs1l.L, ptbp3.L, ptbp3.S

Genes annotated directly: acts upstream of or within, ISS (5):
- id2.L (inhibitor of DNA binding 2 L homeolog)
- fmr1.S (fragile X messenger ribonucleoprotein 1 S homeolog)
- id2.S (inhibitor of DNA binding 2 S homeolog)
- fmr1.L (fragile X messenger ribonucleoprotein 1 L homeolog)
- olfm1.S (olfactomedin 1 S homeolog)

Further genes annotated to more specific terms (178):
ireb2.L pus10.S alkbh5.L xrn1.L tut7.L zfp36l1.S cptp.L ythdf1.L h2axl.S pabpc1.L bmi1.S dcp2.L skic8.L snd1.S zar1.S ago2.S hat1.L cpeb1.L ythdf2.S dcp1b.L srrt.S dcp1a.L ythdf3.L bcdin3d.L patl1.L
pan3.S tmem98.L upf3b.L edc3.L zfp36.L fxr1.L smg8.L trim37.S pelo.L h3c14.L bend3.L pabpc1.S upf1.S paip2b.S sars1.L cnot7.S zfp36l2.2.L tarbp2.L trim71.L pnrc2.L clp1.L upf2.S lsm14a.S zar1l2.S smg8.S
edc4.S rbm24.S ezh2.L upf3a.L n4bp1.L h4c1.L dgcr8.L eif4ebp2.S bicc1.L srp9.S eif4ebp2.L tpr.S lgr4.S habp4.S dis3l2.S ythdf1.S ybx1.L upf1.L gltpd2.S paip2b.L drosha.L snd1.L upf3b.S ncbp2.L setdb1.S
ppp1r11.L dapl1.L rbmx.S ctps1.S dhx9.L zfp36l2.L ddx4.L spty2d1.S habp4.L srp9.L srrt.L zfp36l1.L chek1.S mettl14.L bend3.S ago2.L dapl1.S ago4.L pym1.L pnrc2.S zar1l2.L lsm7.S setdb1.L dcp2.S cnot9.L
h2bc11.S trim71.S ago3.L dxo.L dcp1a.S bmi1.L srsf10.L fto.L cnot1.L smg9.S dcps.L pan3.L pnpt1.S tdrd5.L baz2a.L trim37.L zar1.L ythdf2.L ctps1.L lsm1.L parn.S gltpd2.L prkra.L dcp1b.S fxr1.S
patl2.L rbm24.L cpeb1.S cnot1.S lsm4.L bicc1.S gpatch3.L tasor.L eif2s1.S axl.L XB5726464.S exd1.L samd4b.S mettl16.L samd4a.L cnot10.S ezh2.S tarbp2.S suv39h1.L hat1.S dicer1.S shfl.L edc3.S xrn1.S dis3.L
sars1.S zfp36l2.S nudt16.L zfp36l2l.S lsm14a.L ythdf3.S uhrf1.S ddx6.L tasor.S edc4.L upf2.L srsf10.S dicer1.L samd4b.L zar1l.S atrx.L zar1l.L axl.S dis3l2.L samd4a.S lsm1.S lsm4.S smyd5.L vsig4.L smg1.S
smg6.L rc3h1.L parn.L
